# ZNF718 (zinc finger protein 718)

Organism: Homo sapiens
Source: ChEA3 tissue library, osteoblast
Content: genes co-expressed with the factor in samples of this tissue

Co-expressed genes (299):
PF4V1, GBP1P1, TMEM200B, AUH, CYREN, GYG1P3, CXCL6, BLOC1S4, RP11-977G19.10, BMF, ZFPM1, RP11-389O22.5, RP11-722G7.1, AR, NEURL2, MMD, RP11-112J1.1, RP11-353H3.1, METTL27, TWIST1, C1orf56, PBX1, PTPRU, CBX8, ZNF516,
RP11-632C17__A.1, FRAT1, CMTM1, HEPHL1, RP11-128B16.5, FBXO2, KRT6B, EXOSC3P1, RP11-715F3.1, FNDC11, EVA1C, SKOR2, CTD-3214H19.4, ELOA3DP, ST20-MTHFS, RP11-73E6.2, OR2A15P, CTC-484M2.1, RP4-612B15.2, RP11-262H14.5, ZNF33B, HEPACAM, PYCARD, EEF2, IGFLR1,
RP11-106J23.1, KBTBD6, RP11-299L17.1, MFF, TNF, PAGR1, CTD-2192J16.22, FZD2, FUT8, DENND2B, PABPC1P8, SAMD13, AMBP, RPS10P2, RP11-383G10.3, NYAP1, ZNF775, ELMO3, DUX4L33, TOR3A, DDIT4L, TRIP6, NELFA, GLUL, MAGEB18,
NPM1P40, SIRPAP1, MAML3, AC104534.3, ACE, SPTSSA, EPS8L3, TTC38, FBXL14, CXCL14, C6orf47, BDKRB2, SH3BP2, HNRNPF, CTD-2073O6.1, FAM86C2P, NSMCE3, COL7A1, PTCD1, H2BC5, LPAR4, YY1, GLULP4, PPM1D, SPMIP4,
KCNJ2, YPEL4, RP11-122G18.7, GTF2IRD1, KPLCE, SAA1, NTN3, RNF175, ADH1C, CDC42EP4, CPXM2, IRAK3, GYPC, CLDN23, RP11-107F6.4, ZNF462, TUSC1, CHURC1-FNTB, SERHL2, CTD-2542C24.2, RPL13P2, CXXC4, APOB, PSD, CLDND2,
NEUROD1, NFIA, IL17F, OR6U2P, S1PR3, PGRMC1, FKBP7, IL1R1, SLC39A1, CXCL2, CYB5A, RP11-114M1.3, RPSAP32, PGM5, ADCY3, AC079112.1, GPR174, OR4C49P, PEX12P1, PDCD7, CCDC71L, RP11-385N17.3, NT5M, RPS27AP1, DHRS3,
AC096775.2, RP11-972K6.1, LIPT2, ROM1, ADH5, C16orf86, EVA1B, CLPS, BCAT2, POTEG, NFKBIA, AC007365.4, TMT1A, POM121L14P, CEND1, HSD17B11, ZNF536, RP1-131F15.2, ZFP91-CNTF, TEAD2, SALL1, SLC5A2, CLDN11, ZNF586, ZNRF1,
CH25H, RPL36A-HNRNPH2, UBA52P3, AC234582.2, FMO8P, IFNWP5, KNOP1P1, RAB9A, RP11-215A21.2, EBF4, STK11, RP11-734J24.1, KRTAP9-8, RP11-106E7.1, PPARGC1A, DPRX, AC004453.8, COQ2, SOX12, PTH2, F5, ZNF688, EGLN2, PDGFRA, CIMAP1B,
ZNF543, OTULINL, WEE1, CCNB2P1, DPY19L2P3, RP11-546M4.1, EEF1A1P9, XPC, ISM1, ENPP3, CT55, KB-1683C8.1, RP13-88F20.1, H4C15, AC007237.2, SAA2, FGF23, PRKAR2B, TRBVA, TMEM121, RP5-926E3.1, RP11-174O3.1, SOCS2, GALNT15, RP11-446E24.4,
MTCO1P29, OR5D17P, EPHB4, OR7E108P, RP11-1036F1.1, COMTD1, CMC4, PLCL2, WTAP, TMEM265, ZNF98, UBE2Q2P16, NUDT7, BRF1, MGST2, RP11-210N13.1, MED29, TTC32, NTN1, MEX3D, DHFR2, PAX3, GPX4, LDB1, CD3E,
CXCL1, MTUS1, ACTP1, RP4-789D17.4, NR2F6, TRIM65, C1QTNF1, AIMP1P2, BX842568.1, DNMT3A, ANKRD16, EEF1A1P4, NPAP1P2, AC092066.6, RP11-345J4.1, OBSCN, ERVMER34-1, ST20, ACTL7A, ASS1P1, FOXF2, RP11-346C16.4, ZCCHC3, TNFRSF21, SOCS1,
COX19, FRAT2, RPL23AP74, UNKL, AP000281.1, SIM1, ST3GAL4, A1BG, PPARG, EEPD1, RP11-589N15.1, GBP7, CEBPD, CREB3L4, NECAB1, CTD-2576F9.1, PROCA1, RPS15AP6, CYP7B1, RP4-641G12.3, GS1-21A4.2, CSPG4P5, FAM86KP, CDKN1B
